# AGL14

Organism: Arabidopsis thaliana
Source: miEAA, NPInter mature

microRNAs (2):
- ath-miR5021
- ath-miR5658
